DiGeorge syndrome
Rattus norvegicus, Alliance of Genome Resources disease annotations

A syndrome that has material basis in a large deletion of the chromosome 22q11.2 region which includes the DGS gene needed for development of the thymus and related glands with subsequent lack of T-cell production.

Identifier: DOID:11198
Synonyms: 22q11.2 deletion syndrome; 22q11.2DS; autosomal dominant Opitz G Bbb syndrome; chromosome 22q11.2 deletion syndrome; DGS; DiGeorge's syndrome
Parent terms: is a autosomal dominant disease; is a 22q11 Deletion Syndrome
Evidence codes: IEA electronic annotation

Associated genes (21):
- Aldh1a2 (aldehyde dehydrogenase 1 family, member A2): implicated via orthology, IEA based on Aldh1a2 (Mmu)
- Arvcf (ARVCF, delta catenin family member): implicated via orthology, IEA based on ARVCF (Hsa)
- Chrd (chordin): implicated via orthology, IEA based on Chrd (Mmu)
- Crkl (CRK like proto-oncogene, adaptor protein): implicated via orthology, IEA based on Crkl (Mmu)
- Dicer1 (dicer 1 ribonuclease III): implicated via orthology, IEA based on Dicer1 (Mmu)
- Dvl1 (dishevelled segment polarity protein 1): implicated via orthology, IEA based on DVL1 (Hsa), DVL1P1 (Hsa)
- Ess2 (ess-2 spliceosome associated protein): implicated via orthology, IEA based on ess-2 (Cel)
- Fgf8 (fibroblast growth factor 8): implicated via orthology, IEA based on Fgf8 (Mmu)
- Foxn1 (forkhead box N1): implicated via orthology, IEA based on Foxn1 (Mmu)
- Hoxa3 (homeobox A3): implicated via orthology, IEA based on Hoxa3 (Mmu)
- Kat6a (lysine acetyltransferase 6A): implicated via orthology, IEA based on Kat6a (Mmu)
- Mrpl15 (mitochondrial ribosomal protein L15): implicated via orthology, IEA based on mRpL15 (Dme)
- Mrpl40 (mitochondrial ribosomal protein L40): implicated via orthology, IEA based on mRpL40 (Dme)
- Ndst1 (N-deacetylase and N-sulfotransferase 1): implicated via orthology, IEA based on Ndst1 (Mmu)
- Plxnd1 (plexin D1): implicated via orthology, IEA based on Plxnd1 (Mmu)
- Slc25a1 (solute carrier family 25 member 1): implicated via orthology, IEA based on sea (Dme)
- Tbx1 (T-box transcription factor 1): implicated via orthology, IEA based on TBX1 (Hsa), Tbx1 (Mmu), tbx1 (Dre)
- Tgfbr2 (transforming growth factor, beta receptor 2): implicated via orthology, IEA based on Tgfbr2 (Mmu)
- Ufd1 (ubiquitin recognition factor in ER associated degradation 1): implicated via orthology, IEA based on UFD1 (Hsa)
- Vegfa (vascular endothelial growth factor A): implicated via orthology, IEA based on Vegfa (Mmu)
- Zfp366 (zinc finger protein 366): implicated via orthology, IEA based on Zfp366 (Mmu)
